Relations of Homo sapiens SUCO in curated interaction databases, through Pathway Commons

SUCO interacts with APEX1 (BioGRID) [PMID 28986522]; BCAP31 (BioGRID) [PMID 34079125]; C17orf49 (IntAct/BioGRID) [PMID 26496610]; C3orf52 (BioGRID) [PMID 33961781]; CALU (IntAct/BioGRID) [PMID 26496610]; DNAJC1 (BioGRID) [PMID 33957083]; DNAJC25 (BioGRID) [PMID 33957083]; DNASE2B (IntAct/BioGRID) [PMID 26186194, 28514442, 33961781]; ELOVL5 (IntAct/BioGRID) [PMID 26496610, 34079125]; EMD (BioGRID) [PMID 34079125]; FBXO2 (BioGRID) [PMID 33961781]; GMCL1 (IntAct/BioGRID) [PMID 26496610]; H4C1 (IntAct/BioGRID) [PMID 30021884]; H4C11 (IntAct/BioGRID) [PMID 30021884]; H4C12 (IntAct/BioGRID) [PMID 30021884]; H4C13 (IntAct/BioGRID) [PMID 30021884]; H4C14 (IntAct/BioGRID) [PMID 30021884]; H4C15 (IntAct/BioGRID) [PMID 30021884]; H4C16 (IntAct/BioGRID) [PMID 30021884]; H4C2 (IntAct/BioGRID) [PMID 30021884]; H4C3 (IntAct/BioGRID) [PMID 30021884]; H4C4 (IntAct/BioGRID) [PMID 30021884]; H4C5 (IntAct/BioGRID) [PMID 30021884]; H4C6 (IntAct/BioGRID) [PMID 30021884]; H4C8 (IntAct/BioGRID) [PMID 30021884].
SUCO interacts with H4C9 (IntAct/BioGRID) [PMID 30021884]; HIF1A (BioGRID) [PMID 12924942]; HSD17B11 (BioGRID) [PMID 34079125]; HSD3B7 (BioGRID) [PMID 34079125]; ISG20L2 (IntAct/BioGRID) [PMID 26496610]; KCNS3 (IntAct/BioGRID) [PMID 28514442, 33961781]; LAMA1 (IntAct/BioGRID) [PMID 26496610]; LRRC59 (BioGRID) [PMID 34079125]; MED24 (IntAct/BioGRID) [PMID 26496610]; NDUFB11 (IntAct/BioGRID) [PMID 26496610]; NIPBL (IntAct/BioGRID) [PMID 26496610]; P4HB (IntAct/BioGRID) [PMID 26186194, 26496610, 28514442, 33961781]; PHLDA2 (IntAct/BioGRID) [PMID 26496610]; PREP (IntAct/BioGRID) [PMID 26496610]; PSMD11 (IntAct/BioGRID) [PMID 26496610]; PSTPIP1 (IntAct) [PMID 17353931]; PTPN1 (BioGRID) [PMID 32877691]; PXMP2 (BioGRID) [PMID 34079125]; RPL10 (IntAct/BioGRID) [PMID 26496610]; RPN1 (BioGRID) [PMID 34079125]; RPN2 (BioGRID) [PMID 34079125]; SEC61B (BioGRID) [PMID 32788342]; SEC62 (BioGRID) [PMID 34079125]; SEC63 (BioGRID) [PMID 33957083]; SLC35F6 (IntAct/BioGRID) [PMID 26496610].
SUCO interacts with SSR1 (BioGRID) [PMID 34079125]; ST7 (BioGRID) [PMID 29395067]; TAPT1 (IntAct/BioGRID) [PMID 26496610]; TGOLN2 (BioGRID) [PMID 35696571]; TIMM23 (IntAct/BioGRID) [PMID 26496610]; TMPO (BioGRID) [PMID 34079125]; TMT1A (BioGRID) [PMID 34079125]; TNPO1 (IntAct/BioGRID) [PMID 26496610]; TRAPPC1 (IntAct/BioGRID) [PMID 28514442, 33961781]; YWHAB (IntAct/BioGRID) [PMID 28514442, 33961781]; YWHAG (IntAct/BioGRID) [PMID 28514442, 33961781]; YWHAH (IntAct/BioGRID) [PMID 28514442, 33961781]; YWHAQ (IntAct/BioGRID) [PMID 28514442, 33961781]; YWHAZ (IntAct/BioGRID) [PMID 28514442, 33961781]; ZBTB2 (BioGRID) [PMID 33301849].